GO term: glycogen metabolic process
Species: Dictyostelium discoideum
Database: Gene Ontology annotations
Description: The chemical reactions and pathways involving glycogen, a polydisperse, highly branched glucan composed of chains of D-glucose residues in alpha-(1->4) glycosidic linkage, joined together by alpha-(1->6) glycosidic linkages.
Identifier: GO:0005977
Synonyms: glycogen metabolism
Parent terms: is a energy reserve metabolic process; is a glucan metabolic process
Child terms with annotated genes: glycogen biosynthetic process (2); glycogen catabolic process (10)
Aspect: biological process
Evidence codes: IBA biological aspect of ancestor; IMP mutant phenotype; ISS sequence or structural similarity

Genes annotated directly (4):
- glkA (GSK family protein kinase): acts upstream of or within, ISS
- midA (DUF185 family protein): acts upstream of or within, IMP PMID:16507593
- ugpB (UDP-glucose pyrophosphorylase 2): acts upstream of or within, IMP PMID:12060658 | involved in, IBA
- uppA (UDP-glucose pyrophosphorylase): involved in, IBA

Further genes annotated to more specific terms (12):
glgB, atg3, agl, atg18, glpD, atg12, glpV, atg10, DDB_G0282057, glcS, wdr45l, DDB_G0277419
